# Leber hereditary optic neuropathy

Organism: Mus musculus
Source: Alliance of Genome Resources disease annotations
Evidence codes: IEA electronic annotation; TAS traceable author statement

A maternally linked genetic disorder that presents in mid-life as acute or subacute central vision loss leading to central scotoma and blindness. The disease has been associated with missense mutations in the mtDNA, in genes for Complex I, III, and IV polypeptides, that can act autonomously or in association with each other to cause the disease. (from Online Mendelian Inheritance in Man, http://www.ncbi.nlm.nih.gov/Omim/, MIM#535000 (April 17, 2001))

Associated genes (16):
- Apoa4 (apolipoprotein A-IV): marker via orthology, IEA based on APOA4 (Hsa)
- Ephx1 (epoxide hydrolase 1, microsomal): implicated via orthology, IEA based on EPHX1 (Hsa)
- mt-Atp6 (ATP synthase 6, mitochondrial): implicated via orthology, IEA based on ATP6 (Sce), MT-ATP6 (Hsa); IEA based on MT-ATP6 (Hsa)
- mt-Nd1 (NADH dehydrogenase 1, mitochondrial): implicated via orthology, IEA based on MT-ND1 (Hsa)
- mt-Nd2 (NADH dehydrogenase 2, mitochondrial): implicated via orthology, IEA based on MT-ND2 (Hsa)
- mt-Nd3 (NADH dehydrogenase 3, mitochondrial): implicated via orthology, IEA based on MT-ND3 (Hsa)
- mt-Nd4 (NADH dehydrogenase 4, mitochondrial): implicated via orthology, IEA based on MT-ND4 (Hsa)
- mt-Nd4l (NADH dehydrogenase 4L, mitochondrial): implicated via orthology, IEA based on MT-ND4L (Hsa)
- mt-Nd5 (NADH dehydrogenase 5, mitochondrial): implicated via orthology, IEA based on MT-ND5 (Hsa)
- mt-Nd6 (NADH dehydrogenase 6, mitochondrial): implicated, TAS (mt-Nd6<m3Dwa>) PMID:23129651 | implicated via orthology, IEA based on MT-ND6 (Hsa)
- Parl (presenilin associated, rhomboid-like): implicated via orthology, IEA based on PARL (Hsa)
- Prickle3 (prickle planar cell polarity protein 3): implicated via orthology, IEA based on PRICKLE3 (Hsa)
- Rdh12 (retinol dehydrogenase 12): implicated via orthology, IEA based on RDH12 (Hsa)
- Rpgrip1 (retinitis pigmentosa GTPase regulator interacting protein 1): implicated via orthology, IEA based on RPGRIP1 (Hsa)
- Sod2 (superoxide dismutase 2, mitochondrial): implicated via orthology, IEA based on SOD2 (Hsa)
- Trp53 (transformation related protein 53): implicated via orthology, IEA based on TP53 (Hsa)

Further genes annotated to more specific terms (1):
- Mecr (mitochondrial trans-2-enoyl-CoA reductase)

Identifier: DOID:705
Synonyms: hereditary optic neuroretinopathy; Leber's Hereditary Optic Atrophy; Leber's Hereditary Optic Neuropathy; Leber's optic atrophy; Leber's optic neuropathy; Leber hereditary optic atrophy
Parent terms: is a mitochondrial metabolism disease; is a Hereditary Optic Atrophies
Child terms with annotated genes: Leber plus disease (3)
